negative regulation of neuron migration
Sus scrofa, Gene Ontology annotations

Any process that stops, prevents or reduces the frequency, rate or extent of neuron migration.

Identifier: GO:2001223
Synonyms: negative regulation of neuron chemotaxis; negative regulation of neuronal migration
Parent terms: is a negative regulation of cell migration; is a regulation of neuron migration
Regulates: negatively regulates neuron migration
Aspect: biological process
Evidence codes: IBA biological aspect of ancestor

Genes annotated directly (1):
- NEXMIF (neurite extension and migration factor): involved in, IBA
